Organism: Homo sapiens
Source: Harmonizome dataset COSMIC Cell Line Gene Mutation Profiles
Set type: cell line
Association: gene-cell line associations by mutation of gene in cell line
Measurement: gene mutation by data aggregation

Genes (357):
SPTB, MSH6, PPWD1, KCNK10, NMNAT3, GATB, XKR6, USP42, POLR1C, BOD1L1, WDFY3, AKAP12, EXTL1, PSMB11, MBD3, EPHB2, KRTAP5-10, MAF, ERCC6L, KLK9, SIK3, JARID2, FGL1, FAM114A1, HELLS,
KRTAP15-1, ITPR3, AGPAT2, PCDHB18P, SMG8, SOHLH1, GAL3ST4, RPS6KA6, GLI3, ARHGAP33, MYH9, HS6ST3, CEMIP, PIKFYVE, SH3GLB1, PIWIL3, INSC, TP53, RNF38, PIPOX, KLRC1, DENND3, ZNF598, TEF, CELSR3,
MROH7, DDX25, ATP6V0A4, CNTN5, EIF3A, NUP205, PCDHB10, CCT8, FNDC1, TSHZ2, SORBS2, DNAH8, STK36, NEB, SMARCAD1, TBC1D19, NFE2L1, TATDN2, MARS1, KALRN, PGM5, HPS5, MED27, OR8K1, TNKS,
DOCK2, C1QTNF8, FANCM, BRPF3, ACSF3, SMPDL3A, COL17A1, TLL1, HEATR4, MYO5A, APOB, INPP5K, CENPC, ESYT3, PRKDC, ADCY10, SYTL3, FCHSD2, PKHD1, MYH15, GNE, HYDIN, SLFN12, CCNDBP1, MAPK8IP3,
DNM2, OLFML2B, IL1RN, GPR18, GCDH, HCLS1, HPS1, CYP2R1, LRRC36, BIN2, TRIO, COL27A1, NMNAT2, RYR2, PPARGC1A, HHIPL2, ANGPT1, CREB3L3, EPHB3, GBP6, SEMA4D, SATB2, DIAPH2, KCNIP1, DCDC2B,
ARHGEF18, GUCY2D, PDCL3, TRMT44, ZNF274, CDH17, CD79B, CRB1, HNRNPAB, DAND5, SELPLG, TENM1, STON1, B4GALT2, TTC38, DIP2C, UBXN10, DRD5, OR4D11, MYORG, HHATL, ZNF43, ARHGEF12, PDE4DIP, HIVEP2,
PAPSS2, EIF2AK3, ARHGAP29, NBEAL2, ALS2, DNAH6, PKHD1L1, HSPA4, BAHCC1, ZNF354B, YAP1, AHNAK, MAGEC1, LAMA1, SLIT3, COL7A1, EXPH5, CFAP65, TPH1, PIK3CA, FBXW9, PDZD2, ADCY1, MUC16, ARFGAP1,
ANK3, DEFA5, ARMC5, ZFYVE26, RASGRF1, SLC13A3, USP41P, PPAT, NEDD4L, ATAD3C, BCAS1, KIF5B, CA6, FCGBP, PDE11A, COL6A2, UGGT1, SLC9B1, ADAM2, AMPH, ZNF544, PDCD10, KRT82, GEMIN5, KCNQ3,
DDB2, ZNF555, NUMBL, NIN, FBXW10, GGT2P, ACTN2, ASTN2, CDCP1, DHX30, SNRPD1, FNTA, OR7A10, CAT, HGSNAT, AP5Z1, FAM13C, ESRP2, TPP2, ASZ1, SPTBN5, MYO9A, MST1R, CENPO, KIAA1671,
REXO1, RALGAPA2, YARS1, SLCO1C1, ITGBL1, UBA6, OTOG, GRIN2A, HLA-A, ABCA12, STON1-GTF2A1L, TAS2R7, XIRP2, KDM5A, PRLHR, PLXNA2, METTL4, NT5E, ASB13, FARSA, ZNF587, OR8U1, RNF170, RELN, DAZAP1,
ZNF442, ATXN2L, CBLIF, PLPP2, OR10AD1, TRPM7, MELK, EVC, IL23R, KCNH1, ATG4B, NUDCD1, CLSTN1, SLC5A4, LIMD1, PWP2, PEBP4, ERCC6L2, FOXK1, THSD7B, ARID4A, PINK1, TACC2, NRP2, ZNF729,
TRAPPC12, USP1, MYO7B, TMEM150A, DMD, MADD, EGFLAM, NDUFS6, TSC22D1, SLC17A9, CYBA, INPP5F, H2BW2, EPHA1, TMOD4, SIPA1L2, PCNT, PTPRT, ARHGAP22, ROBO2, IGSF11, ARMC1, CAMK2D, DARS2, TRPV3,
PAN2, CASD1, PRP4K, SEPTIN1, CD33, PKD1, TMEM132B, DSCAML1, FBN2, MTARC2, TACR1, ROR2, CD300LG, FRMD4A, KEL, POLR3C, SRRM1, RAB35, ITIH5, HTR1B, BTN2A1, CCNB3, EIF3M, MEFV, ABCB5,
NT5DC2, MVP, MACF1, TRMT11, B3GNT8, NHS, ARID1A, RBMS3, GTF2E2, LNX1, PRR12, KIDINS220, NFKB1, RFWD3, SBF2, RHOXF2, TTC21A, UBE2S, GPR75, SUSD4, TNXB, NCAM1, PI16, ZNF534, CLEC16A,
ARHGAP20, CDHR2, NHSL1, ZNF462, RGS9, BRD7, EPB41L4A

Set: JIMT-1
